GO term: molecular carrier activity
Species: Sus scrofa
Database: Gene Ontology annotations
Description: Directly binding to a specific ion or molecule and delivering it either to an acceptor molecule or to a specific location.
Identifier: GO:0140104
Parent terms: is a molecular_function
Child terms with annotated genes: lipid carrier activity (114); oxygen carrier activity (13); metallochaperone activity (13); nucleocytoplasmic carrier activity (33); phosphopantetheine-dependent carrier activity (1); protein carrier activity (52)
Aspect: molecular function
Evidence codes: IBA biological aspect of ancestor; IEA electronic annotation

Genes annotated directly (1):
- MMADHC (metabolism of cobalamin associated D): enables, IBA; IEA

Genes annotated directly: enables, IEA (7):
CBLIF LBP GOLGA1 LOC100523624 RBP4 TCN2 STARD7

Further genes annotated to more specific terms (224):
A0A287AE00, XPO7, PEX19, ABCA7, OXA1L, PEX6, ATP11A, ATOX1, VPS13C, OSBPL3, WRAP53, ATP10B, KPNB1, PITPNC1, PRELID1, PITPNM2, CHAF1A, EMC6, IPO4, ANKRD13C, TMEM63B, ABCA16, TNPO1, GLTP, NPC1,
F1RII5, ABCA1, EMC8, PLSCR1, IPO9, CRLF1, EMC10, OSBPL6, HBQ1, IPO8, VPS72, FXN, ATP11B, ATP11C, HBB, PFDN2, MYD88, XKR8, STARD3NL, CCS, PRELID3B, ANO3, CDON, CDC50A, MTCH1,
APLF, EMC2, RANBP6, ATP9B, ESYT1, KPNA6, ATG9A, JDP2, PLEKHA8, HBA, NME4, PEX1, GLRX3, VPS13A, ABCA3, OSBPL7, AIP, NUTF2, XPO5, EMC9, CIDEA, LOC100625134, NDUFAB1, CERT1, XPO6,
DUSP16, ABCA6, APOE, IPO5, PLTP, APOA1, VPS13D, CDC50B, ABCG5, HBM, CIDEB, TRIAP1, PITPNM1, ATP8B1, KPNA3, CLU, RANBP17, ABCG1, GLTPD2, MMGT1, OSBPL11, PRELID2, CNTFR, TMEM41B, HBE1,
TNPO2, ANO4, STARD5, ABCA14, XPO1, CALR, COX17, EMC4, EIF4ENIF1, NUBPL, APOA5, ATP8B3, RFT1, IPO13, NPC1L1, PCTPA, ATG2B, FABP1, MTTP, PITPNA, VAT1, SMARCAD1, A0A8W4FFV6, TF, WFS1,
ABCA4, HBZ, NGB, WDR35, KPNA1, OSBPL10, MFSD2A, ATG2A, LOC100523747, NUBP2, KPNA7, A0A8W4FFD2, ABCA9, GRAMD1C, MB, SUPT16H, LOC102157603, GM2A, ABCA8, HIRIP3, APOM, OSBP, KPNA4, PITPNB, ATP8B4,
ABCA13, GLRX5, OSBPL5, SCO2, SNUPN, GAS1, ABCB1, DAXX, PHETA2, EMC1, C2CD2L, PRDM12, EMC3, COX18, I3LV60, P04246, ARV1, NUP42, BAG6, NAP1L1, NUP214, ZNG1, KPNA5, IFT122, HIKESHI,
TMCO6, PFDN1, PLSCR3, ATP13A1, SPTY2D1, ATP8A1, PLEKHJ1, LOC110259958, P02009, ATP10A, GRAMD1B, KPNA2, A0A286ZPP1, GET4, LOC100156421, TSPO, GET3, APOA4, GPR45, ISCU, A0A287BS91, TNPO3, ASF1A, SERINC5, OSBPL8,
PLSCR4, LOC102159422, PHETA1, DNAJB11, STARD4, WDR19, XPO4, PPP1R1B, NUBP1, ATG9B, ATP9A, CSE1L, ANP32E, CLPTM1L, ATP8B2, ABCA12, APOB, LOC100621260, PLSCR5, STAR, ABCA2, IPO11, ABCA5, ATP10D
